# molybdenum cofactor sulfurtransferase activity

Organism: Aspergillus nidulans FGSC A4
Source: Gene Ontology annotations
Aspect: molecular function
Evidence codes: IBA biological aspect of ancestor; IEA electronic annotation

Catalysis of the reaction: AH2 + L-cysteine + Mo-molybdopterin = A + H2O + L-alanine + thio-Mo-molybdopterin.

Genes annotated directly (2):
- ANIA_05314 (uncharacterized protein): enables, IBA
- hxB (protein hxB): enables, IBA; IEA

Identifier: GO:0008265
Synonyms: Mo-molybdopterin cofactor sulfurase activity; Mo-molybdopterin cofactor sulphurase activity; molybdopterin cofactor sulfurase activity; molybdopterin synthase sulfurylase activity
Parent terms: is a sulfurtransferase activity
